Organism: Mus musculus
Source: MSigDB 2026.2.Mm, Mammalian Phenotype Ontology

Members (25):
Cfc1, Arl6, Megf8, Tgfb2, Dnah11, Ift172, Zfpm2, Lefty2, Plxnd1, Mks1, Ccn1, Ift25, Cc2d2a, Srsf10, Pcsk5, Cers1, Gpc3, Gata4, Rxra, Lefty1, Cplane1, Dync2h1, Pds5b, Smarca4, Dnah5

Gene set: MP_COMPLETE_ATRIOVENTRICULAR_SEPTAL_DEFECT
a type of atrioventricular septal defect in which a single atrioventricular valve annulus, a common atrioventricular valve, and a defect of the inlet ventricular septum are observed; deficiency of the atrioventricular septum also results in the presence of a large primum atrial septal defect
Exact source: MP:0010413
